Organism: Xenopus tropicalis
Source: Gene Ontology annotations
Aspect: biological process
Evidence codes: IBA biological aspect of ancestor; IEA electronic annotation; ISS sequence or structural similarity

Genes annotated directly (2):
- slc47a2 (solute carrier family 47 (multidrug and toxin extrusion), member 2): acts upstream of or within, IEA; ISS
- slc67a1 (solute carrier family 67 member 1): involved in, IBA

Genes annotated directly: acts upstream of or within, IEA (4):
- LOC100489463 (multidrug and toxin extrusion protein 2-like)
- LOC100495963 (multidrug and toxin extrusion protein 2-like)
- LOC100489305 (multidrug and toxin extrusion protein 2)
- slc47a1 (solute carrier family 47 (multidrug and toxin extrusion), member 1)

GO term: xenobiotic detoxification by transmembrane export across the plasma membrane
A process that reduces or removes the toxicity of a xenobiotic by exporting it outside the cell.
Identifier: GO:1990961
Parent terms: is a xenobiotic export from cell; is a export across plasma membrane; part of detoxification
